GO term: ryanodine-sensitive calcium-release channel activity
Species: Drosophila melanogaster
Database: Gene Ontology annotations
Description: Enables transmembrane transfer of calcium ions from an intracellular store to the cytosol on induction by increased calcium concentration and is sensitive to the plant alkaloid ryanodine.
Identifier: GO:0005219
Parent terms: is a calcium-induced calcium release activity
Aspect: molecular function
Evidence codes: IBA biological aspect of ancestor; IDA direct assay; IEA electronic annotation; TAS traceable author statement

Genes annotated directly (1):
- RyR (Ryanodine receptor): enables, IDA PMID:33838722; TAS PMID:8276118; IEA; IBA
